ABalapaaaa
Caenorhabditis elegans, WormBase anatomy annotations

embryonic cell

Identifier: WBbt:0006002
Parent terms: is a embryonic cell

Genes expressed here (6):
- egl-18 (Putative transcription factor egl-18): WBPaper00004833
- elt-6 (Transcription factor elt-6): WBPaper00004833
- hcp-3 (Histone H3-like centromeric protein hcp-3): uncertain, WBPaper00005281
- hlh-34 (Helix-loop-helix 34): WBPaper00061914 | enriched, WBPaper00061340
- nhr-2 (Nuclear hormone receptor family member nhr-2): uncertain, WBPaper00002779
- sup-37 (C2H2-type domain-containing protein): WBPaper00040986

Genes expressed here: enriched, WBPaper00061340 (298):
aakg-1, acs-2, aha-1, alh-4, anoh-2, apm-3, asp-4, ben-1, C05B5.4, C05G5.5, C08F1.10, C08F1.6, C23H4.6, C24H12.1, C28G1.2, C40A11.2, C40A11.4, C40A11.6, C41D11.9, C43D7.8, C46C11.4, C50F4.6, C54G4.4, cav-1, ccb-2,
cdk-1, cec-5, ced-8, ceh-43, ceh-44, ceh-6, cest-7, cfap-20, chmp-7, clec-266, clh-6, col-64, cpf-1, crim-1, csc-1, ctf-18, cutl-20, cutl-9, cyb-1, cyk-4, cyn-13, ddr-2, dhhc-6, dna-2, dsb-2,
E01A2.8, EEED8.15, egl-46, eme-1, end-3, eor-1, erg-28, F07B7.8, F08A8.8, F08C6.5, F13A2.1, F13E9.11, F15A4.2, F19B10.1, F21D5.9, F23F1.4, F26A3.1, F26B1.5, F26F4.8, F28F9.2, F31B12.4, F31E8.4, F33H2.6, F35D2.2, F35D2.3,
F35G2.3, F36G3.2, F40G9.15, F40G9.5, F40G9.6, F45C12.17, F48A11.4, F48E3.6, F52B5.7, F52F12.8, F53F8.5, F54B11.5, F54D12.10, F54E7.9, F54H12.7, F55C9.15, F56A8.3, F56A8.4, F56A8.5, F57G12.1, F59C6.12, fbxa-128, fbxb-10, fbxb-102, fbxb-13,
fbxb-15, fbxb-37, fbxb-54, fbxb-66, fbxb-77, fbxb-78, fbxb-88, fbxb-91, fce-2, flcn-1, fld-1, flh-3, fsn-1, gcna-1, gdh-1, gem-4, gpch-1, gtsf-1, H03G16.5, hcf-1, hcp-4, hil-2, hil-3, hil-7, his-24,
his-33, his-57, his-8, hlh-16, hmg-1.1, hmg-1.2, hmg-11, hrpa-1, hst-3.2, htz-1, icp-1, ify-1, igcm-4, ints-7, inx-3, JC8.4, K03H1.7, K07E3.9, K07H8.9, K12H6.7, kbp-2, kbp-3, kmo-2, knl-2, kola-3,
ksr-1, kvs-2, lelo-4, lido-10, lido-11, lido-12, lido-7, lido-8, lido-9, lig-1, lipl-7, lron-11, M03B6.4, mab-20, mat-3, mdf-2, mdss-1, mes-4, mig-10, mix-1, mnk-1, mom-4, ngn-1, nhl-2, nish-1,
nlr-1, nmtn-1, npp-26, nstp-5, pcaf-1, pcyt-1, phf-5, pif-1, plc-1, polg-1, pxd-1, R02F2.1, R04A9.9, R04E5.9, R05D3.12, R07D5.2, R08C7.8, R11G1.7, R13A5.11, R166.3, ric-8, rnst-2, rsa-1, rsa-2, rsf-1,
sas-5, scav-4, sdz-9, sec-12, set-10, sex-1, sgo-1, skr-19, skr-20, skr-21, slx-1, smg-3, smrn-1, smu-2, snpc-1.2, soem-1, spd-1, spe-58, spe-9, srt-47, srv-1, sto-1, suco-1, sup-26, swd-2.1,
swsn-1, swsn-6, swsn-9, sys-1, T01D3.3, T04F8.9, T05A7.3, T05H4.11, T10E9.2, T12F5.2, T16A1.10, T19B4.5, T25B9.8, T25E12.6, T27A1.2, T28A11.22, T28B8.1, tab-1, tads-1, taf-5, ten-1, thk-1, tmed-13, toe-2, tra-1,
tra-2, trr-1, uba-2, ulp-2, unc-33, unc-39, unc-42, unc-5, ver-3, vps-41, W03D8.2, W04A8.1, W04A8.4, W06H8.6, W10D9.1, xol-1, Y104H12D.2, Y106G6H.16, Y110A2AL.4, Y11D7A.3, Y11D7A.7, Y17D7C.1, Y17D7C.6, Y17G9B.11, Y17G9B.2,
Y41D4A.3, Y43B11AL.1, Y45G5AM.7, Y46G5A.8, Y47G6A.31, Y51H4A.1, Y53F4B.43, Y54F10BM.9, Y58A7A.4, Y58A7A.5, Y71F9AL.6, Y71F9AL.7, Y75B8A.18, Y75B8A.19, Y82E9BR.1, Y94H6A.3, zag-1, ZC21.10, ZK1127.3, ZK484.3, ZK688.7, ztf-11, ztf-6
